Organism: Homo sapiens
Source: ChEA3 tissue library, prostate
Content: genes co-expressed with the factor in samples of this tissue

Co-expressed genes (300):
RP11-758N13.3, RCC2P6, RP11-1094M14.8, OACYLP, PMFBP1, GRID2, CD300LB, GOT2P1, RP11-57A19.6, GHRHR, TRAJ38, RP11-546M4.1, RP11-14N4.1, RIMBP2, IGHVIII-76-1, RP11-266L9.3, TRAJ12, RP11-753B7.2, ATP8A2P1, RP11-1H8.1, ZNF415P1, SETP21, ELOA2, HTR1DP1, KYNUP3,
RGPD3, CCL4L2, B3GAT1, ANKRD30A, RP11-3K24.2, RP11-49G2.4, PGC, GS1-388B5.6, MTCO3P24, MED28P6, TRAV20, KRT17P8, RP11-8H2.1, GRAPL, TRAJ9, FYB2, RPL7P46, OR2T3, MEOX1, RP11-411G7.2, RP11-556O9.3, RP11-549A6.1, GS1-531I17.3, DLG5, OR10D1P,
IGSF9B, DEFB108C, BRSK2, ADGRG5, MTND6P33, TRAJ40, RP11-356I18.1, HYDIN, CAP2P1, DCST2, CACNG1, GEMIN8P2, RP11-12A20.4, CES4A, OR56B1, RP11-180P8.4, CIAPIN1P, CLEC10A, CD300C, RPL39P29, MRPS21P7, NANOGP4, KRT8P39, RP11-1053O12.1, TRAJ37,
HNRNPA3P11, TMEM161BP1, DPP3P2, RP11-188P8.3, RP11-99E15.3, RP13-638C3.6, RP11-545M17.2, LNX1, NPM1P30, CCR7, OR3A5P, KRTAP21-1, RPL21P123, CLECL1, AC011330.5, OR3A4P, SAMD11P1, CUX2P1, TRAJ51, MYF6, RP11-809H16.3, CTD-3193K9.1, AC002553.4, RP11-158M2.6, ARL2BPP3,
TRAJ7, RP11-667M19.9, CLEC9A, AC005730.2, RNF138P1, RP11-417N10.3, ZBTB16, TRAJ59, SH3GL1P2, TNRC6C, CTB-55P19.1, MLECP1, RP11-725G5.3, RP11-216P6.2, OR7A19P, RP11-452D12.1, RP11-162G10.1, ZFC3H1, RP11-43D4.2, CCL4, MYOM1, TRAJ50, GOLGA8IP, ASNSP6, PTGDR,
RP11-345J4.6, RP11-17E4.1, SETBP1, RP5-1163L11.2, CLEC12A, COX6CP11, TBC1D8, GSTP1P1, PRDX3P3, TRAJ43, RP13-39P12.2, PLEKHG7, PHF21A, FAM106C, RP11-934B9.3, DNM1P38, CTC-471F3.5, SLC35G6, MAP6, IGBP1P1, CRY2, HMGB3P4, TRAV22, NUTM2E, SMARCE1P1,
RP3-481F12.1, FMN1, RP11-368J21.4, TRAV26-2, RP11-417N10.5, TRAJ30, SH3GL1P1, RPL23AP63, RP11-627K11.3, OR10A6, OR2AG1, IRF8, GAS2L2, NCOR2, GPR42, RP11-690C23.4, AC139085.2, DPRXP3, CGNL1, OR6Q1, EP400, RP11-659P15.2, GREB1L, ACP4, RP11-195B21.3,
RP11-573M3.4, RP11-82O19.2, TSHR, RP11-434D2.10, RP11-120K18.3, STARD13, AC079325.6, NFASC, UBA52P8, OR7E47P, RP11-798G7.4, RP11-720N19.1, LTK, CEP112, NME1P1, RP11-2A1.1, RP11-49K24.9, HERC2P2, RGS11, AC087163.2, PRIMA1, DDI1, CDH20, TRPV1, BLZF2P,
RORB, GABBR1, HAUS4P1, TRAV12-2, KLRB1, DUXB, SFSWAP, KRTAP5-11, NPIPB5, RP11-927P21.12, NXPH3, TRAV10, COG1, RP11-428I12.1, OR5BJ1P, TRAJ27, RP11-748H22.1, CTIF, TNS2, CACNA2D4, RPS12P26, ARF1P2, POGLUT2P1, NXPE2P1, MTND1P19,
RP11-536C10.9, RP11-647O20.1, RP11-177N22.2, RP11-893G17.4, NCKAP5L, TRAJ35, AL356806.3, MTCO3P27, COX6A2, RP11-274B21.1, AC017080.1, TCAP, CYP4A27P, RP11-295B17.6, KCNA5, SLC25A15P3, PLA2G4B, TRAV17, TRAV35, HSP90AB4P, RP4-631H13.5, TMF1P1, HIVEP3, CCDC57, GSDMB,
PKD1P6, SEBOX, CFAP46, SCNN1G, AKAIN1, AC026348.1, CALCOCO1, SFMBT2, CLEC16A, RP11-635N19.2, HYDIN2, RP11-536C10.1, LRP1, PHGR1, MAP1LC3P, AC009784.4, AC002400.1, CLEC18B, SMARCC2, HIC1, CCL3, CACNA1C, CMKLR1, RPS26P43, PRH2,
RPL21P5, RP11-3K24.1, CHD9, MTND3P1, LRRC74A, RPIAP1, AC090286.2, NUTM2A, DNAH1, ARL2BPP8, RP11-306K13.1, ACCS, ZMYND19P1, BANF1P1, TVP23CP2, PPP1R26P1, PABPN1, SCAPER, DNHD1, C2CD4A, RP11-526I8.2, SPEN, PTPN2P1, C1S, PPP1R13B

Transcription factor: SALL1 (spalt like transcription factor 1)
